# skeletal system disorder

Organism: Homo sapiens
Source: GenCC gene-disease validity submissions

Genes (2):
- KIAA1217 (KIAA1217): moderate (autosomal dominant, PanelApp Australia) PMID:32369272
- SHH (sonic hedgehog signaling molecule): moderate (autosomal dominant, Ambry Genetics)

Identifier: MONDO:0005172
